Organism: Rattus norvegicus
Source: miEAA, miRWalk GO mature

microRNAs (1):
rno-miR-34a-5p

microRNA set: GO0046427 positive regulation of jak stat cascade
